C19orf12 (Homo sapiens): relations recorded in curated interaction databases

C19orf12 interacts with APP (BioGRID) [PMID 21832049]; IKBKG (IntAct/BioGRID) [PMID 20098747].